Relations of Homo sapiens RCAN1 in curated interaction databases, through Pathway Commons

RCAN1 interacts with AMY1A (IntAct/BioGRID) [PMID 28514442, 33961781]; AMY1B (IntAct/BioGRID) [PMID 28514442, 33961781]; AMY1C (IntAct/BioGRID) [PMID 28514442, 33961781]; APP (BioGRID) [PMID 21832049]; ARMT1 (IntAct/BioGRID) [PMID 28514442, 33961781]; BTRC (BioGRID) [PMID 18575781]; CALM1 (BioGRID) [PMID 35271311]; CALM2 (BioGRID) [PMID 35271311]; CALM3 (BioGRID) [PMID 35271311]; CAPN1 (IntAct) [PMID 15935327]; CATSPER2 (BioGRID) [PMID 33961781]; CFTR (IntAct) [PMID 26618866]; CLEC3A (IntAct/BioGRID) [PMID 28514442, 33961781]; CST2 (IntAct/BioGRID) [PMID 28514442, 33961781]; CST4 (BioGRID) [PMID 33961781]; CST5 (IntAct/BioGRID) [PMID 28514442]; CXXC5 (IntAct) [PMID 35914814]; E2F3 (IntAct) [PMID 35914814]; FBXW11 (BioGRID) [PMID 18575781]; FBXW4 (BioGRID) [PMID 18575781]; GSK3A (IntAct/BioGRID) [PMID 28514442, 33961781]; GSK3B (IntAct/BioGRID/HPRD) [PMID 12063245, 28514442, 33961781]; HIKESHI (BioGRID) [PMID 33961781]; HSP90AA1 (BioGRID) [PMID 19716405]; IGHA1 (IntAct) [PMID 28514442].
RCAN1 interacts with IRAK1 (BioGRID) [PMID 19716405]; MAP3K3 (HPRD) [PMID 16126726]; MAPK3 (HPRD) [PMID 12063245]; NEUROD2 (IntAct) [PMID 35914814]; PABIR1 (IntAct/BioGRID) [PMID 26186194, 28514442, 33961781]; PICK1 (IntAct) [PMID 35914814]; PPIA (BioGRID) [PMID 28514442]; PPP3CA (IntAct/BioGRID/HPRD) [PMID 10861295, 12809556, 23118980, 26186194, 27880917, 28514442 and 1 more]; PPP3CB (IntAct/BioGRID/HPRD) [PMID 12809556, 27880917, 28514442, 33961781, 35914814]; PPP3CC (IntAct/BioGRID) [PMID 26186194, 27880917, 28514442, 33961781]; PPP3R1 (IntAct/BioGRID) [PMID 28514442, 33961781, 35914814]; PPP3R2 (BioGRID) [PMID 33961781]; PRDM4 (IntAct) [PMID 35914814]; PRKACB (IntAct) [PMID 19755121]; PTPRD (IntAct) [PMID 35914814]; RAF1 (IntAct) [PMID 15935327]; SF3A2 (IntAct) [PMID 35914814]; SOCS3 (BioGRID) [PMID 11970967]; SOX10 (IntAct) [PMID 35914814]; SOX9 (IntAct) [PMID 35914814]; SPARCL1 (IntAct) [PMID 35914814]; SRBD1 (IntAct/BioGRID) [PMID 28514442, 33961781]; STAT2 (BioGRID) [PMID 22426484]; TAOK3 (BioGRID) [PMID 36736316]; TOLLIP (BioGRID) [PMID 19716405].
RCAN1 interacts with TRAF6 (BioGRID) [PMID 19716405]; TRIM25 (BioGRID) [PMID 29117863]; USP22 (BioGRID) [PMID 25546086]; UXT (HPRD) [PMID 15264020]; ZG16B (IntAct/BioGRID) [PMID 28514442, 33961781]; ZNF292 (IntAct) [PMID 35914814]; ZNF350 (IntAct) [PMID 35914814].
RCAN1 is in a complex with PPP3CA (CORUM) [PMID 12809556]; PPP3CB (CORUM) [PMID 12809556].